Organism: Homo sapiens
Source: Harmonizome dataset HMDB Metabolites of Enzymes
Set type: metabolite
Association: protein-metabolite associations by manual literature curation
Measurement: association by literature curation

Genes (34):
APOA1, APOA4, APOA5, APOB, APOC3, APOE, CD36, CEL, CES1, CETP, CPT1A, CPT1B, CPT2, DGAT1, DGAT2, LIPA, LIPC, LIPE, LIPF, LIPG, LPL, MGLL, MOGAT1, MOGAT2, MOGAT3,
MTTP, P4HB, PLB1, PNLIP, PNLIPRP1, PNLIPRP2, PNPLA3, PNPLA4, SLC27A1

Gene list: TG(18:2(9Z,12Z)/20:4(8Z,11Z,14Z,17Z)/22:5(7Z,10Z,13Z,16Z,19Z))
Link: http://www.hmdb.ca/metabolites/HMDB52783
